LINC01878
Homo sapiens, Enrichr library lncHUB lncRNA Co-Expression

Set type: genes whose expression correlates most with the named gene across public RNA-seq samples
Resource: https://amp.pharm.mssm.edu/lnchub/

Genes (100):
ACOT6, ACOX1, AFF1, AFF4, ARL13A, ASIC5, BRAF, C16orf89, CC2D2B, CCSER1, CD200R1L, CRYBG3, CTSB, CYRIA, DUOX1, DUOX2, DUOXA1, EFCAB13, ENTPD1, EPOR, FAM47A, FOXE1, FREM2, FRMD3, FSCB,
FSCN2, FSIP2, GABRE, GCNT4, GJA9, GOLGA8A, GOLGA8B, GPC3, HHEX, HIRA, IKZF2, INPP5J, INTU, IQCM, KCNAB1, KCNJ16, LCN12, LIMD1, LIPG, LMO3, LPCAT2, LRRK2, MAOA, MBNL3, MUC15,
NALF2, NKX2-1, NPC2, NPNT, OR13H1, PAN2, PAX8, PBX3, PCSK2, PDE8B, PHF6, PIWIL1, PKD1L1, PLEKHH1, PLPP3, PPARG, RAPGEF3, RNF128, RSPH6A, SERGEF, SFTA3, SGPL1, SLC15A5, SLC25A29, SLC4A5,
SMAD5, SNX25, SNX5, SPAM1, ST3GAL1, ST6GAL2, SYTL5, TAMM41, TAS2R30, TCTN3, TENM1, TEX47, TG, TMEM215, TMEM243, TPMT, TSHR, UGGT2, VSTM4, WDR41, ZNF431, ZNF486, ZNF66, ZNF91, ZNF98
